# SCAF1

Organism: Homo sapiens
Source: Enrichr library BioPlex 2017
Set type: proteins that physically interact with the named protein or belong to its complex
Resource: http://bioplex.hms.harvard.edu/

Genes (12):
H1-6 JMJD6 NIFK NKAPD1 PNN POLR2G RBM4 RPL14 RRP8 SNRNP70 U2AF2 ZBTB48
